Tongue-keratinocyte
Homo sapiens, Harmonizome dataset Tabula Sapiens Gene-Cell Associations

keratinocyte from tongue associated with CL_0000312 (Tabula Sapiens)

Set type: cell type
Association: gene-cell type associations by differential expression of gene across cell types
Measurement: gene expression by RNA-seq

Genes (100):
- CSTB (cystatin B)
- CTNNBIP1 (catenin beta interacting protein 1)
- CLIC3 (CLIC family member 3)
- GLTP (glycolipid transfer protein)
- ANXA1 (annexin A1)
- CNFN (cornifelin)
- TMEM79 (transmembrane protein 79)
- DHRS1 (dehydrogenase/reductase 1)
- TUBA4A (tubulin alpha 4a)
- EML3 (EMAP like 3)
- DEGS2 (delta 4-desaturase, sphingolipid 2)
- PERP (p53 apoptosis effector related to PMP22)
- LYPD3 (LY6/PLAUR domain containing 3)
- VSIG8 (V-set and immunoglobulin domain containing 8)
- GDPD3 (glycerophosphodiester phosphodiesterase domain containing 3)
- S100A9 (S100 calcium binding protein A9)
- PPL (periplakin)
- TUBA1C (tubulin alpha 1c)
- CSTA (cystatin A)
- PRSS27 (serine protease 27)
- TMEM154 (transmembrane protein 154)
- KCNK7 (potassium two pore domain channel subfamily K member 7)
- TECR (trans-2,3-enoyl-CoA reductase)
- VSIG10L (V-set and immunoglobulin domain containing 10 like)
- IL1RN (interleukin 1 receptor antagonist)
- PTK6 (protein tyrosine kinase 6)
- TUBB2A (tubulin beta 2A class IIa)
- KRT10 (keratin 10)
- TMEM184A (transmembrane protein 184A)
- TGM1 (transglutaminase 1)
- NUAK2 (NUAK family kinase 2)
- JUP (junction plakoglobin)
- DNASE1L3 (deoxyribonuclease 1L3)
- EPHA1 (EPH receptor A1)
- TRIM16 (tripartite motif containing 16)
- ZNF185 (zinc finger protein 185 with LIM domain)
- BNIPL (BCL2 interacting protein like)
- PLEKHM1 (pleckstrin homology and RUN domain containing M1)
- NLRX1 (NLR family member X1)
- SULT2B1 (sulfotransferase family 2B member 1)
- PTGR1 (prostaglandin reductase 1)
- MGLL (monoglyceride lipase)
- S100A8 (S100 calcium binding protein A8)
- RRAD (RRAD, Ras related glycolysis inhibitor and calcium channel regulator)
- NAGK (N-acetylglucosamine kinase)
- SMPD2 (sphingomyelin phosphodiesterase 2)
- KCTD11 (potassium channel tetramerization domain containing 11)
- CLTB (clathrin light chain B)
- COXFA4L2 (cytochrome c oxidase hypoxia associated subunit FA4L2)
- TRIM7 (tripartite motif containing 7)
- IL20RB (interleukin 20 receptor subunit beta)
- SMAGP (small cell adhesion glycoprotein)
- PGM2 (phosphoglucomutase 2)
- TPRG1 (tumor protein p63 regulated 1)
- PLEKHN1 (pleckstrin homology domain containing N1)
- ANKRD31 (ankyrin repeat domain 31)
- GGH (gamma-glutamyl hydrolase)
- GJB2 (gap junction protein beta 2)
- ELOVL1 (ELOVL fatty acid elongase 1)
- HERC6 (HECT and RLD domain containing E3 ubiquitin protein ligase family member 6)
- SERPINB1 (serpin family B member 1)
- DMKN (dermokine)
- RPS6KB2 (ribosomal protein S6 kinase B2)
- CDA (cytidine deaminase)
- SPINK5 (serine peptidase inhibitor Kazal type 5)
- EVPL (envoplakin)
- RAB10 (RAB10, member RAS oncogene family)
- RAB38 (RAB38, member RAS oncogene family)
- PKP3 (plakophilin 3)
- KRT13 (keratin 13)
- TTC22 (tetratricopeptide repeat domain 22)
- RHOD (ras homolog family member D)
- PITX1 (paired like homeodomain 1)
- TSPO (translocator protein)
- ZBED2 (zinc finger BED-type containing 2)
- CERS4 (ceramide synthase 4)
- ESPL1 (extra spindle pole bodies like 1, separase)
- S100A11 (S100 calcium binding protein A11)
- ELOVL4 (ELOVL fatty acid elongase 4)
- CYSRT1 (cysteine rich tail 1)
- SMIM5 (small integral membrane protein 5)
- EPHX3 (epoxide hydrolase 3)
- HSPB1 (heat shock protein family B (small) member 1)
- CBR3 (carbonyl reductase 3)
- SLC61A1 (solute carrier family 61 member 1)
- GRHL1 (grainyhead like transcription factor 1)
- LY6G6C (lymphocyte antigen 6 family member G6C)
- SACK1G (scaffolding CK1 anchoring protein G)
- NUDT8 (nudix hydrolase 8)
- NFE2L2 (NFE2 like bZIP transcription factor 2)
- GPR157 (G protein-coupled receptor 157)
- RNF222 (ring finger protein 222)
- EFNA3 (ephrin A3)
- RALA (RAS like proto-oncogene A)
- ACER1 (alkaline ceramidase 1)
- KLK11 (kallikrein related peptidase 11)
- RAB25 (RAB25, member RAS oncogene family)
- ANKRD22 (ankyrin repeat domain 22)
- MKNK2 (MAPK interacting serine/threonine kinase 2)
- RAET1E (retinoic acid early transcript 1E)
